# GLS

Organism: Homo sapiens
Source: Enrichr library BioPlex 2017
Set type: proteins that physically interact with the named protein or belong to its complex
Resource: http://bioplex.hms.harvard.edu/

Genes (15):
ACAD9, CCL22, CFAP45, FGB, HMGCL, LAMP3, MRM1, MRPL43, NDUFS7, NUFIP1, OTC, SNRNP27, TNF, TRMT61B, YBEY
